Organism: Mus musculus
Source: Rat Genome Database disease ontology annotations
Evidence codes: IAGP association of genotype and phenotype; ISO sequence orthology

Genes annotated directly (4):
- Efnb1 (ephrin B1): IAGP from MouseDO; ISO from OMIM; ISO from CTD PMID:15124102; 1 more
- Pja1 (praja ring finger ubiquitin ligase 1): ISO from CTD PMID:17941886
- Eda (ectodysplasin-A): ISO from CTD PMID:17941886
- Ophn1 (oligophrenin 1): ISO from CTD PMID:17941886

Disease: craniofrontonasal syndrome
A syndrome that has material basis in mutation in the EFNB1 gene on chromosome Xq13 and is characterized in hemizygous males by hypertelorism and with greater severity in females by frontonasal dysplasia, craniofacial asymmetry, craniosynostosis, bifid nasal tip, grooved nails, wiry hair, and abnormalities of the thoracic skeleton.
Identifier: DOID:14737
Synonyms: CFND; CFNS; craniofrontonasal dysostosis; craniofrontonasal dysplasia; EFNB1-related condition
Parent terms: is a X-linked dominant disease; is a syndrome; is a Craniofacial Abnormalities
